Organism: Homo sapiens
Source: MSigDB 2026.2.Hs, Human Phenotype Ontology

Members (33):
ALPK3, BMPR2, CAPNS1, COL13A1, COLQ, DYSF, FBXL4, FOXF1, GNPTAB, GPC3, GTPBP3, IPO8, KDM6A, KMT2D, LAMB2, LTBP4, MYH7, NONO, NOTCH1, NPHP3, PIGA, PIGN, PLXND1, SCO2, SELENON,
SFTPB, SGCG, SLC25A12, SOX17, STAMBP, TTN, VIPAS39, VPS33B

Set: HP_RIGHT_VENTRICULAR_HYPERTROPHY
Right ventricular hypertrophy. In this case the right ventricle is more muscular than normal, causing a characteristic boot-shaped (coeur-en-sabot) appearance as seen on anterior- posterior chest x-rays. Right ventricular hypertrophy is commonly associated with any form of right ventricular outflow obstruction or pulmonary hypertension, which may in turn owe its origin to left-sided disease. The echocardiographic signs are thickening of the anterior right ventricular wall and the septum. Cavity size is usually normal, or slightly enlarged. In many cases there is associated volume overload present due to tricuspid regurgitation, in the absence of this, septal motion is normal. [https://orcid.org/0000-0002-0736-9199]
Exact source: HP:0001667
